L3MBTL1 (L3MBTL histone methyl-lysine binding protein 1)
Homo sapiens, ChEA3 tissue library, skin

Content: genes co-expressed with the factor in samples of this tissue

Co-expressed genes (300):
C4BPB, MCF2L2, CTCFL, ANKLE1, RP11-307A17.2, C12orf76, CTD-2554C21.2, RPS6KL1, OLA1P3, SSTR2, NIBAN3, KCNB1, GALR1, PKD1L2, ACOT11, KIF6, TOGARAM2, CFAP92, FAM227A, ACBD7, KIR3DX1, PATE4, HCAR1, EFCAB12, RP11-153M7.3,
C2orf81, SLC14A2, ZNF8, SFXN2, CHST12, CCDC30, ACSM2A, EFHC1, LY9, RDH16, KLRD1, ZBTB8B, ZNF506, ZNF445, SAG, AP4S1, CYP27C1, TEX9, LINC02210, IYD, TTC7B, RP1L1, SLC1A6, TMC2, ZNF382,
C5AR2, A1BG, AP3B2, C12orf60, FGF13, RPS6KA5, CTD-2311M21.2, BTNL9, EFCAB3, SPATA6L, ZNF774, GOLGA8R, ZNF587, SLC35E3, FAM47E, MBD5, ZNF471, CA5A, MGAT4C, CDKL5, KIAA2012, TSLIG3C, PPP5D1P, FRRS1L, SERPINA10,
GNRHR2, RP11-169L17.3, HINFP, MPV17L, MAPT, RASGRP3, HELB, PCDHA4, AC008072.1, LHFPL5, GOLGA2P5, LASP1NB, ZNF713, GATAD1, L2HGDH, ZNF519, TAC4, FCAR, PTCHD1, LINC02898, NPFFR1, CHRNA7, OPHN1, LRRC74BNL, YWHAQP5,
RP5-1000K24.2, SPN, NCMAP, PGM5P2, EYS, ST8SIA5, IL12RB1, SHISAL2A, ZNF169, MEFV, ACSM2B, RNF125, ZNF383, TRIM73, ZNF19, LAIR1, NPIPB4, LRCH3, NPAP1, MTRFR, ZNF556, F2RL3, RP11-111M22.2, RP11-484L7.2, RP11-1023L17.1,
AC156455.2, SLC2A5, TMEM213, SPIB, PDE6A, PLEKHD1, ZNF785, ZNF154, ZNF891, C8orf34, TPTE2P2, MDM4, OR7E94P, TTC34, CYP3A5, CCDC125, TCAF2, SLC27A5, ZNF793, IGSF6, FAM221A, CATSPERG, ARHGAP28, RP11-455G16.1, NUGGC,
SYT17, LY6G5B, GADL1, ADAMTSL3, C2orf92, ZNF791, NOX5, POLR1HASP, GTF2IRD2, CCDC90B, ZNF789, MORN3, PDZD7, TPTEP1, KLB, FAM228B, MRPS17P1, STK33, ZNF844, NWD1, PLPP2, HERC2P8, ESR2, ZNF670-ZNF695, CATSPERB,
HEMK1, ZC3H12D, DMAC2L, HERC2P5, KIAA1328, STMND1, SCAND2P, MTO1, CRYBB2P1, CHST6, SCART1, COL28A1, CDC20B, ATXN3, WDR17, CNKSR3, TMEM116, TPH2, SLC4A8, RP11-586D19.1, RNFT2, CAPS, UNC13C, ZNF788P, WTIP,
EFCAB5, TMEM266, KCNC4, N4BP2L2, GLIPR1L2, TMEM192, ONECUT3, ZBTB25, DACT3, ZNF675, OPRD1, RP11-231P20.2, ZKSCAN3, KATNAL2, SLC60A2, RP11-252A24.2, KCTD19, PCCA, NIM1K, ZNF765, SLC19A3, CTC-281F24.3, SULT2A1, ASPA, SIGLEC8,
DAPK2, TIAM2, ABHD1, CACNG8, SLC11A1, RGR, PTGES3L, CPAMD8, HAMP, KLHL6, HTRA4, CASP10, CFAP97D1, FBXO24, ZIM3, HLA-L, TNFSF14, SCIMP, GCSAML, ENOSF1, CTD-2521M24.4, EML6, ZNF814, AGO3, CHRM5,
RHOH, ZNF26, RP11-286N22.8, LRRC74B, FAM186A, ALG11, FCN1, ZNF37BP, AP006285.1, AP006285.2, INO80C, SLC22A25, GTF2IP7, ZNF674, PARP15, ZNF396, ZC3H11D, RP1-76C18.1, POU5F2, ZNF766, ZNF665, NLRP12, SMYD4, AKR1B15, USP49,
UNC80, ADH4, SIDT1, DRC8, LAT2, SV2C, NOPCHAP1, RP11-44F14.1, SLC4A5, CEP43, SCN3B, CFAP69, MPLKIP, MYCBPAP, RP11-74M13.4, EP400P1, TCF23, CDH8, CRX, RHEX, VPS13B, SLC26A8, SLC13A5, UBAP1L, EPPIN
